NAD+-protein-tyrosine ADP-ribosyltransferase activity
Gallus gallus, Gene Ontology annotations

Catalysis of the reaction: L-tyrosyl-[protein] + NAD+ = H+ + nicotinamide + O-(ADP-D-ribosyl)-L-tyrosyl-[protein].

Identifier: GO:0140808
Parent terms: is a NAD+-protein mono-ADP-ribosyltransferase activity
Aspect: molecular function
Evidence codes: IEA electronic annotation; ISS sequence or structural similarity

Genes annotated directly (1):
- PARP1 (poly(ADP-ribose) polymerase 1): enables, IEA; ISS
